Organism: Homo sapiens
Source: Human Reference Atlas ASCT+B tables
Organ: allen brain
References: Siletti, Kimberly et al. 2022. "Transcriptomic diversity of cell types across the adult human brain." bioRxiv. https://doi.org/10.1101/2022.10.12.511898; https://doi.org/10.1101/2022.10.12.511898

Gene markers (2):
- FRMD7 (FERM domain containing 7)
- PCBP3 (poly(rC) binding protein 3)

Cell type: Splat_403, allen brain
Located in: brain
